Organism: Homo sapiens
Source: Enrichr library Rare Diseases GeneRIF Gene Lists
Set type: genes associated with a disease
Resource: https://www.ncbi.nlm.nih.gov/gene/about-generif

Genes (221):
A2M, ABCA3, ABL1, ACE, ACE2, ACVR1, ADIPOQ, AGER, AGT, AGTR1, AKT1, ANGPT1, ANGPT2, ANXA2, APOA1, AQP1, AQP5, ARHGEF4, ATF3, AZU1, BIRC5, BMPR2, BTK, CARMIL1, CASP12,
CAT, CAV1, CCDC39, CCDC40, CCL2, CCL22, CCR2, CCR5, CD34, CD40LG, CD47, CDH5, CEBPB, CLDN4, CRP, CSF2, CST3, CTNND1, CTSG, CXCL10, CXCL12, CXCL8, CXCR4, CYBB, CYP1A1,
CYP1B1, DMBT1, DPP4, EDN1, EGLN1, ELANE, ELAVL1, EPAS1, EPHX2, EPPIN, ESM1, F12, F2, F3, FAS, FCGR2A, FGF2, FLT1, FN1, FOSL1, FOXM1, FOXP3, FST, FXYD1, FXYD3,
FXYD5, G6PC3, GCLC, GJA1, HABP2, HGF, HMGB1, HNF1A, ICAM1, IFITM3, IGF1, IGFBP3, IGHMBP2, IL10, IL17A, IL18, IL1B, IL1R2, IL1RN, IL27, IL33, IL36G, IL6, INHBA, IRAK3,
IRF7, ITLN1, KCNK2, KLF2, KPNA6, KRIT1, LHX3, LIMK1, LRP1, LRP2, LTA, MAP3K1, MAPK14, MAPK8, MAPKAPK2, MCL1, MIR146A, MIR150, MIR155, MIR185, MIR19B1, MIR223, MIR34A, MIR374A, MIR568,
MIR7-1, MIR7-2, MIR7-3, MMP8, MMP9, MPO, MTHFR, MUC1, MYLK, NAMPT, NFE2L2, NFKB1, NFKBIA, NKX2-1, NLRP2, NLRP3, NOS1, NOS2, NOS3, NOX1, NPPB, NR4A1, NSMCE3, PAK1, PARP1,
PDCD1, PDGFA, PF4, PGF, PGR, PI3, PIEZO2, PIK3CG, PLA2G2A, PLAU, PLTP, PNN, PPARG, PPBP, PRKN, PROC, PTEN, PTGDR, PTGER4, PTX3, RAC1, RELA, RELB, RHOA, RIPK2,
RSPH1, RSPH4A, S100A12, S1PR3, SCGB1A1, SCN5A, SCNN1A, SERPINA12, SERPINA4, SFTPA2, SFTPB, SFTPC, SFTPD, SGK1, SIGIRR, SMAD1, SMAD2, SMAD3, SMAD7, SOD1, SOD2, SOD3, SSH1, STAT3, STAT5A,
TAFAZZIN, TEK, TGFB1, TGFBR1, TGFBR3, THBD, THBS1, TIMP1, TIRAP, TJP1, TLR2, TLR4, TLR5, TLR9, TMEM70, TNF, TNNT2, TWIST1, VCAM1, VEGFA, XDH

Gene list: Acute respiratory distress syndrome
